# phosphoribosylaminoimidazole carboxylase activity

Organism: Nakaseomyces glabratus CBS 138
Source: Gene Ontology annotations
Aspect: molecular function
Evidence codes: IGI genetic interaction

Catalysis of the reaction: 5-amino-1-(5-phospho-D-ribosyl)imidazole-4-carboxylate + 2 H+ = 5-amino-1-(5-phospho-D-ribosyl)imidazole + CO2.

Genes annotated directly (1):
- ADE2 (phosphoribosylaminoimidazole carboxylase ADE2): enables, IGI with SGD:S000005654 PMID:9602176

Identifier: GO:0004638
Parent terms: is a carboxy-lyase activity
